# methylmalonate-semialdehyde dehydrogenase (acylating, NAD+) activity

Organism: Sus scrofa
Source: Gene Ontology annotations
Aspect: molecular function
Evidence codes: IBA biological aspect of ancestor; IEA electronic annotation

Catalysis of the reaction: 2-methyl-3-oxopropanoate + CoA + NAD+ = propanoyl-CoA + hydrogencarbonate + NADH + H+. Can also use malonate (3-oxopropanoate) as a substrate. The reaction occurs in two steps with the decarboxylation process preceding CoA-binding. Bicarbonate rather than CO2 is released as a final product.

Genes annotated directly (1):
- ALDH6A1 (aldehyde dehydrogenase 6 family member A1): enables, IEA; IBA

Identifier: GO:0004491
Parent terms: is a oxidoreductase activity, acting on the aldehyde or oxo group of donors, NAD or NADP as acceptor
